Organism: Candida albicans SC5314
Source: Gene Ontology annotations
Aspect: cellular component
Evidence codes: IBA biological aspect of ancestor; IDA direct assay

Genes annotated directly (4):
- ATG1 (serine/threonine protein kinase): located in, IDA PMID:38132782 | is active in, IBA
- ATG9 (autophagy protein): is active in, IBA
- ATG5: is active in, IBA
- ATG13: located in, IDA PMID:38132782 | is active in, IBA

Further genes annotated to more specific terms (2):
ATG12, AUT7

GO term: autophagosome
A double-membrane-bounded compartment that engulfs endogenous cellular material as well as invading microorganisms to target them to the lytic vacuole/lysosome for degradation as part of macroautophagy.
Identifier: GO:0005776
Synonyms: autophagic vacuole
Parent terms: is a vacuole
Child terms with annotated genes: autophagosome membrane (2)
